# ZBTB38

Organism: Homo sapiens
Source: Enrichr library Enrichr Submissions TF-Gene Coocurrence
Set type: genes that most often occur with a transcription factor in gene lists submitted by users
Resource: http://amp.pharm.mssm.edu/Enrichr

Genes (299):
ABCA1, ABHD2, ABLIM1, ACTN1, ADAM9, AFF1, AFF4, AGO2, AHNAK, AHR, AKAP12, AKAP13, AKT3, ALCAM, ANK1, ANK3, ANKRD12, ANTXR2, ANXA1, ANXA2, ARHGAP21, ARHGAP5, ARHGEF12, ARID5B, ARL4C,
ARRDC3, ASAP1, ATF3, ATP1B1, ATP2B1, ATP2B4, ATRX, ATXN1, AURKB, BAZ2B, BBX, BCL6, BHLHE40, BMPR2, BTG2, CALD1, CAPN2, CAV1, CCN1, CCN2, CCND1, CCND2, CD44, CDC42EP3, CDK6,
CDKN1A, CELF2, CELSR1, CEMIP2, CFLAR, CHD6, CHD9, CITED2, CLIC4, CPEB4, CREB3L2, CREBRF, CRIM1, CTDSP2, DAB2, DDIT4, DDR2, DLC1, DPYSL2, DST, DUSP1, DUSP4, DUSP5, DUSP6, EEA1,
EFNA2, EGFR, EGR1, ELK3, ELL2, EMP1, ENC1, EPAS1, EPRS1, EPS8, ERBIN, ERRFI1, ETS1, FBXO32, FEM1C, FHL2, FLNB, FN1, FNDC3B, FOS, FOSL2, FOXN3, FOXO3, FOXP1, FRMD6,
GADD45B, GDF15, GPI, GSN, HECA, HEG1, HHAT, HIF1A, HIPK2, HIPK3, HIVEP2, HOOK1, HOOK2, HOOK3, ID2, IER3, IGF1R, IGF2R, IL6ST, IQGAP1, IRS1, IRS2, ITGA6, ITGAV, ITGB1,
ITM2C, ITPR1, JAG1, JAK1, JMJD1C, JUN, JUNB, KLF10, KLF12, KLF4, KLF6, KLF7, KLF9, KLHL24, KMT2C, LAMC1, LCOR, LGALS3, LIFR, LIMA1, LIMCH1, LMNA, LMO7, LNPEP, LPAR1,
LPIN1, LPP, LRIG1, LRRFIP1, LTBP1, LYST, MACF1, MALAT1, MAN2A1, MAP1B, MAP3K1, MARCKS, MAST4, MBNL1, MBNL2, MCL1, MEF2C, MICAL2, MKI67, MLF2, MRTFA, MTSS1, MTUS1, MYC, MYCBP2,
MYH9, MYLK, MYOF, NAV1, NAV2, NCOA3, NCOR2, NDRG1, NEDD4L, NEDD9, NEK7, NFAT5, NFIA, NFIB, NFIC, NFKBIA, NFKBIZ, NIBAN1, NOTCH2, NR1D2, NR3C1, NRIP1, NRP1, NRP2, NT5E,
NUAK1, PALLD, PAM, PCDHB16, PDE4D, PDE4DIP, PDLIM5, PDPK1, PFKFB3, PHACTR2, PHLDA1, PHLDB2, PIGU, PIK3R1, PITRM1, PKN1, PLK2, PLPP3, PMEPA1, POLR1G, PPFIBP1, PRDM1, PRG2, PRKCA, PRKCSH,
PRNP, PRSS23, PSD3, PTP4A3, PXDN, RGS2, RHOB, RND3, RORA, RTN4, RUNX1, SDC4, SERPINB8, SERPINE1, SGK1, SH3PXD2A, SKIL, SLC38A1, SLC38A2, SLC7A11, SLC7A5, SLFN5, SMAD3, SMAD7, SMARCA2,
SMIM29, SORL1, SOX4, SPARC, SPTBN1, ST3GAL1, ST6GAL1, STAT1, STAT3, SYNE1, SYNE2, TACC1, TBL1XR1, TCF4, TEAD1, TFRC, TGFBI, TGFBR2, THBS1, TIMP3, TNFAIP3, TNRC6B, TNS1, TNS3, TPM1,
TRAF3, TRIB1, TRIM2, TRIO, TRPS1, TSC22D1, TXNIP, UTRN, VCAN, VEGFA, VIM, VPS13C, WNK1, YPEL2, ZBTB20, ZEB1, ZEB2, ZFHX3, ZFP36, ZFP36L1, ZFP36L2, ZMIZ1, ZMYND8, ZNF148
